# glycine catabolic process

Organism: Dictyostelium discoideum
Source: Gene Ontology annotations
Aspect: biological process
Evidence codes: IEA electronic annotation; ISS sequence or structural similarity

The chemical reactions and pathways resulting in the breakdown of glycine.

Genes annotated directly (3):
- gcvP (glycine cleavage system P-protein): involved in, IEA
- lpd (dihydrolipoamide dehydrogenase): acts upstream of or within, ISS PMID:15003488
- gcvT (glycine cleavage system T-protein): involved in, IEA

Further genes annotated to more specific terms (6):
- gcvH1 (glycine cleavage system H-protein)
- gcvH2 (glycine cleavage system H-protein)
- gcvH3 (glycine cleavage system H-protein)
- DDB_G0287771 (hypothetical protein)
- gcvH4 (glycine cleavage system H-protein)
- gcvH5 (glycine cleavage system H-protein)

Identifier: GO:0006546
Synonyms: glycine breakdown; glycine catabolism; glycine degradation
Parent terms: is a glycine metabolic process; is a amino acid catabolic process; is a proteinogenic amino acid catabolic process
Child terms with annotated genes: glycine decarboxylation via glycine cleavage system (8)
